regulation of cell motility (GO:2000145)
Mus musculus, miEAA, GO Annotations indirect mature

microRNAs (5):
mmu-miR-541-5p, mmu-miR-3067-5p, mmu-miR-301b-3p, mmu-miR-126a-5p, mmu-miR-223-3p
